Organism: Danio rerio
Source: ZFIN single-gene phenotypes, by affected structure or process
Aspect: zebrafish anatomy

Genes whose perturbation gives this phenotype (1):
- f11r.1 (F11 receptor, tandem duplicate 1): (absent) f11r.1<sd43/sd43> ZDB-PUB-230501-42

Phenotype: collecting duct
Renal duct that collects the output from renal tubules.
Identifier: ZFA:0005294
Parent terms: is a renal duct
